Organism: Homo sapiens
Source: ChEA3 tissue library, pancreas
Content: genes co-expressed with the factor in samples of this tissue

Co-expressed genes (300):
NDUFAF4P2, TERB1, SPATA4, BCORP1, GAPDHP39, EEF1A1P31, RP11-179A10.2, SLC60A2P1, RHOXF2B, EYA1, SHLD2P1, UBTFL11, RP13-93L13.2, FAM76A, LYPD4, CSF2RA, RP11-628J14.1, ABC7-42418200C9.1, NIFKP4, KB-1980E6.2, CT55, MS4A10, RP11-531F16.3, RP11-354K4.1, SYCP1,
UBTFL9, TMPRSS11B, CNR2, RP11-113I24.1, MYOG, RHD, CYCSP35, FGF8, RPL21P135, AC138517.6, HTATSF1P1, AC091493.1, RP11-43P5.1, CRB1, KLLN, AC008686.1, RP11-350G24.2, PCNX2, AC004386.4, DNAJB5P1, ZNF284, ZNF723, HMGN1P14, CD3G, MS4A2,
CDKL1, ANKUB1, RP1-34L19.1, SCYL3, MARK2P8, RP5-928E24.4, CTD-2062F14.2, TMEM239, ZNF66, GRM3, CTD-2538A21.1, GCM1, GPR85, RPS2P45, PDGFA, IBA57, MTND2P40, CNDP1, TEX56P, SYCP3, MTHFD2P1, DLX6, SULT1A1, NDUFB4P2, ALG14,
EMX2, RPGRIP1, OR7E21P, STAR, GDPGP1, OR2H2, CTAGE12P, RPS3AP46, RP11-451G4.2, DASS-23B5.1, AC090453.1, ZNF72BP, RP11-104C4.6, AC073055.2, PPM1N, ERHP1, CMB9-14B22.1, RP11-703I16.3, RPL22P18, MYO3B, MTND5P21, UBE2NL, INTS6, CTD-3233P19.8, RP11-420K14.1,
USF1, OTUD4P1, RP11-382J24.2, RP13-383K5.4, NPM1P14, SLC25A48, BCDIN3D, ZNF92P2, MTND1P14, RP11-307L3.2, PGBD4, ENO4, GBP1P1, AK6P2, SHLD2P2, MTATP8P2, OR7E55P, CTD-2299E8.1, RP11-159K7.1, RPS5P7, RP11-480O10.2, CDY7P, RNASEH2B, FUCA1P1, PSMC1P3,
RP11-503N18.5, AC073264.10, SCUBE1, PPP1R12BP1, BRD7P1, KRTAP5-4, RP5-964H19.2, RP11-548N1.1, RP11-474L11.5, VN1R8P, PRAMEF17, SEC63P2, RP11-93O17.2, RPS3AP5, UBE2HP1, CELF5, RP11-329N22.2, RP11-638L3.4, FARSBP1, RP11-266E8.2, RP3-341D10.1, IL5RA, RP3-455H14.1, RP6-159A1.2, RPL7AP69,
LMO3, AC025263.3, LARP1BP1, ZNF736P11Y, MTND4P13, GNAQP1, RP11-534I8.1, RP11-66N5.2, RP5-994D16.11, RP11-364M6.1, OR7E148P, GAN, RP4-673D20.6, TPT1P11, AKAP17BP, RP11-1217F2.22, MSX1, GSTA9P, OR8B5P, OPRK1, RP11-347H15.2, RPS6P21, SDAD1P2, AC004938.5, SDHCP4,
OR7E35P, EFR3B, GPATCH2, DCUN1D3, TTC39C, RP11-472B18.1, RP11-309P22.1, RP4-775C13.1, TSPY5P, WIF1, SHCBP1L, AC010733.5, PPIL6, SLC35G3, CDC42SE1, AICDA, RP11-883G10.1, ZNF688, TUBB4BP7, CTD-3006G17.2, LGI1, SPMIP2, IMPDH1P6, LILRA5, RAD51AP1P1,
TBR1, RP11-532L16.1, VEZF1P1, OFD1P17, RP11-792A8.3, IFNL3P1, NPM1P11, GPLD1, CCNL2P1, RPL23AP19, CCNDBP1, EIF2S2P5, MYADML, RP1-292B18.1, RPL7P36, AC017078.1, KXD1, ADRB1, DDX6P2, HNRNPA1P47, PPP1R2B, RPS20P35, ZNF285, RP11-21G15.1, RAD52,
HNRNPA1P28, RP11-362F19.2, TPT1P12, ARIH1, HSP90AB7P, YWHAZP3, RP11-473P24.2, SCRG1, FAM110D, RP11-608O8.2, RP11-163G10.2, RPL6P21, RP11-342F17.2, SDC3, CIBAR1P1, CD47, YWHAQP7, ZNF519P3, MIR9-1HG, SRGAP2B, TNIP3, RP11-494M8.1, AFMID, GTF2IRD2P1, KIAA1210,
SUZ12P1, SPATA6, RP4-791C19.1, NT5C3AP1, ZNF733P, ZNF849P, FGF18, RP11-114M5.1, BAG4, SFI1, NAP1L1P2, ST13P3, RBM17P4, HMGB3P5, HNRNPA1P23, SERBP1P1, ATP8A2P2, RP11-631M6.3, ERBB4, RP11-123C21.2, SLC13A1, AC074141.3, RP11-613H2.2, LRRC37A, DCLRE1C,
RPL7AP64, CCT8P1, H2BC26, RP11-694O4.1, ZNF680P1, CACNG2, ZNF876P, SVIL2P, KIAA0825, KRT8P48, RP11-359H18.2, PPIAL4G, WNT3, BNIP3P8, RPL10P3, RPL4P1, RPL23AP48, RP11-383G6.4, GON4L, MTND5P29, ZNF736P1Y, RP1-296G17.3, PGK1P2, RP11-349N19.2, AC006509.7

Transcription factor: ZNF577 (zinc finger protein 577)
